Set: TG(18:4(6Z,9Z,12Z,15Z)/20:1(11Z)/22:6(4Z,7Z,10Z,13Z,16Z,19Z))
Species: Homo sapiens
Database: Harmonizome dataset HMDB Metabolites of Enzymes
Link: http://www.hmdb.ca/metabolites/HMDB55427
Set type: metabolite
Association: protein-metabolite associations by manual literature curation
Measurement: association by literature curation

Genes (34):
PNLIPRP1, CETP, CPT1A, PNPLA3, LIPE, MOGAT2, APOE, APOB, LIPC, LIPF, MTTP, P4HB, LIPA, SLC27A1, PNPLA4, APOA1, CEL, CD36, PNLIPRP2, MGLL, MOGAT3, CPT2, MOGAT1, APOC3, CPT1B,
CES1, PLB1, LIPG, DGAT2, APOA4, LPL, DGAT1, PNLIP, APOA5
